DGIdb Drug Targets 2026
Organism: Homo sapiens
Source: Harmonizome
Sets of proteins targeted by drugs by data aggregation

BBOX1 (BENZENE SELENOIC ACID)
GNRHR (D-24710)
FLT3, JAK2, JAK3, JAK1, EGFR (PACRITINIB)
ACE2 (MLN-4760)
DNER, BRDT, BRD3, BRD2, BRD4 (PELABRESIB)
GPR35 (CXCL17)
AR (DEZANDRODEG)
AR (PYRVINIUM PAMOATE)
BCL2, CDK1 (PROTUBOXEPIN A)
ALOX15, ALDH1A1, HSD17B10 (THYROXINE; An iodothyronine compound having iodo substituents at the 3-, 3'-, 5- and 5'-positions. (Chemical Entities of Biological Interest Ontology, CHEBI_30660))
ABL2, ABL1, KIT (RISVODETINIB)
ABHD6 (WWL123)
ADRB2, CHRM3, CHRM2 (BATEFENTEROL)
ADRA2A, ADRA2B, ADRA2C, CYP2D6 (LOFEXIDINE)
ADRB1 (BISOPROLOL FUMARATE)
PDE7B, PDE7A, ALOX15, ALDH1A1 (BRL50481)
ANGPT2 (CVX-060)
VDR, NFE2L2, AR (MELENGESTROL ACETATE)
ACACA, ACACB (OLUMACOSTAT GLASARETIL)
RPS6KB2, RPS6KB1, AKT3, AKT1, PTEN, PIK3CA (M-2698)
BIRC5, CYP2C9, CYP2C19, CYP1A2, CYP2D6, CYP3A4 (PLICAMYCIN)
DNTT, CCNA2, PRIM1, ADA, GCG (CORDYCEPIN; A 3'-deoxyribonucleoside that has formula C10H13N5O3. (Chemical Entities of Biological Interest Ontology, CHEBI_29014))
ADAMTS10, SRD5A1, PGR, ESR1, TP53 (LEVONORGESTREL; A 17beta-hydroxy steroid that has formula C21H28O2. (Chemical Entities of Biological Interest Ontology, CHEBI_6443))
ANGPT1, ANGPT2 (AMG-780)
UBE2N, HTR4, PAX8, RAD52, ATXN2, IDH1 (TEGASEROD MALEATE)
ABHD12 (DO264)
EML4, CDK7, ALK (THZ1)
GABBR2, GABBR1 (POTASSIUM OXYBATE)
AR (FLUMETHASONE)
BRS3 (BAG-2)
